Cell type: Progenitor cell, Bile duct
Species: Mus musculus
Database: CellMarker 2.0
Cell Ontology: CL:0011026
Papers: Single-Cell Analysis of the Liver Epithelium Reveals Dynamic Heterogeneity and an Essential Role for YAP in Homeostasis and Regeneration. Cell stem cell 2019 (PMID 31080134)
Tissue: Bile duct
Condition: normal

Marker genes (3):
- Foxj1 (forkhead box J1): experiment (PMID 31080134)
- Prom1 (prominin 1): experiment (PMID 31080134)
- St14 (suppression of tumorigenicity 14 (colon carcinoma)): experiment (PMID 31080134)
